# ZBTB24 (zinc finger and BTB domain containing 24)

Organism: Homo sapiens
Source: ChIP-Atlas target genes
Method: ChIP-seq peaks within 1 kb of the transcription start site, averaged over public experiments; at most 1,000 genes are listed

Genes ranked by mean peak score (353):
DTNB OSTC CDCA7 PREPL CAMKMT TAF6 CNPY4 WASF1 CDC40 RNF187 RIOK2 PHF5A ACO2 ARID5B RPL32 RPH3AL TINF2 NPAS4 AXIN2 ATXN7 AKAP1 XKR7 PINK1 IQSEC3 RANBP3
IPMK CISD1 MTRNR2L2 RBSN PRMT3 ZBED3 KCNK10 HTR5A MUS81 SMARCAL1 MTRNR2L8 DBT PPIG GCLM MYH7B GSS TMEM131L LCMT2 MAPDA SF3B6 GLRA1 FAM228B ZNF451 PLRG1 GMFG
ARL11 DYNLT4 BTBD19 CPLX2 RAB37 ZXDB LLGL1 SNX22 MIR3667HG ZFC3H1 THAP2 ESR2 CELSR3 SGF29 ZNF383 CHGB LEMD3 EPHA10 PYM1 TXNDC12 BTF3L4 L1CAM CEP131 EVI5 CYB5R4
SLC7A6OS PRMT7 TXNDC17 KIAA0753 ZXDA MAPK8IP2 LRRC57 HAUS2 CIT SPAG4 CISD3 PIK3R3 RABGAP1L ADRM1 SNAP25 GCFC2 ANKRD36 HEMK2 NIPA2 ANKRD36C SETMAR NCAPD2 MRPL51 PTRHD1 HPD
CENPO MTBP MRPL13 SPAG16 F2 AP1S1 UTP11 COQ10B KGD4 SH3BGRL HMGN5 PMS2 AIMP2 GSPT1 RBM28 SF3B1 PTPRS USP14 GRPEL2 NOC3L HECTD1 IRAK1BP1 ZNF391 PAK4 PFKFB3
PRMT9 KLF11 NUDT7 FAM227B DTWD1 RFC1 OGDHL EBAG9 AATF ODC1 TRAK1 CPQ DTD2 SLC25A21 TFB1M DDX19A PCOTH MIPEP PMVK ZFYVE27 WDR36 THAP1 ANKRD12 PTP4A2 RABGGTA
HDAC4 STX16 GOT2 MED31 C17orf100 KATNA1 RIMS3 NDUFB6 SESN1 CEP57L1 CDIP1 LRFN2 PEAK1 HMG20A NTSR2 KDM3A TRIM44 MFF SAYSD1 UBC RNF130 PIGF CRIPT CHMP4C NDUFAF5
ESF1 APOBEC3C BARHL1 LTV1 MUL1 ZCCHC7 LIN37 KIAA1586 STK25 ZFP1 ZNF292 TEFM RPL31 MRPL39 HEATR5A CDK5RAP1 XRN2 SPHK2 RPL18 NUCLEOLIN RTTN NPPB BCL7C HHIPL1 FUS
CCDC85C LACC1 CCDC122 CERS6 CEP295 PUM2 APEH OPA1 MMP24 TDRKH EPM2A PUS10 PEX13 SCGN RMND5A NPRL2 CYB561D2 TUBGCP3 THNSL1 PHF3 LRP6 ZNF843 PDHB HMGA1 NSUN5
HBQ1 MSMO1 MAP2K2 AP1G1 WTAP SOD2 IGFBP4 CCDC93 TMEM106B MRPL45 HSPE1-MOB4 HSPE1 HSPD1 HDAC2 KDM8 CD2AP RAB32 FCSK AGPS UBE2Q1 MNAT1 IFIH1 GCA RPS7 FGFBP3
LUC7L USP4 HES6 ABR TMEM248 SMAD2 EEF1AKMT1 SMIM30 MEMO1 GTF3C4 GDAP1 DDX31 AIP TOMM34 DHDDS DDX1 PRKDC MCM4 RNASEH2C CCDC174 SCFD1 RBM18 MRRF HNRNPF COPB1
TIGD1 EIF4E2 AHI1 SEC14L5 PPP2R5C MRE11 CAPN15 ANKRD49 H4C12 VRK2 PLD6 TGOLN2 PPCDC DHRS4L2 CTNNB1 ATF2 ZNF84 NDUFA12 ITPRID2 GINS1 CEP68 NUDT18 F11 E2F6 NR3C1
CACYBP RAD50 ANKRD36B OXSR1 NEURL2 CTSA ZNF706 MRS2 RPL29 PSMB5 GMFB GMCL1 SPRYD4 MEAF6 MARCHF7 INKA2 RMDN2 GNPDA2 ZSWIM7 TTC19 KIF16B CRNKL1 CFAP61 RPL37 CTDP1
NFATC3 EPG5 CLTCL1 ZNF302 TRMT61B EFCAB13 DSTN BFSP1 XRCC6 DESI1 CCNL1 DCP1A TBC1D32 MIA2 IFT52 UBB OXSM NGLY1 TRIP4 SLC25A13 BMS1 ARHGAP5 NUBP1 GOPC DENND6A
LCLAT1 LOC101928764 NUFIP2
